Organism: Sus scrofa
Source: Gene Ontology annotations
Aspect: molecular function
Evidence codes: IBA biological aspect of ancestor; IEA electronic annotation; ISS sequence or structural similarity

Genes annotated directly (3):
- PCMT1: enables, IEA; IBA; ISS
- PCMTD1: enables, IEA; IBA
- PCMTD2: enables, IEA

GO term: protein-L-isoaspartate (D-aspartate) O-methyltransferase activity
Catalysis of the reaction: S-adenosyl-L-methionine + protein L-beta-aspartate = S-adenosyl-L-homocysteine + protein L-beta-aspartate methyl ester.
Identifier: GO:0004719
Parent terms: is a S-adenosylmethionine-dependent methyltransferase activity; is a protein carboxyl O-methyltransferase activity
